GOBP_POSITIVE_REGULATION_OF_ORGANELLE_ORGANIZATION
Homo sapiens, MSigDB 2026.2.Hs, GO biological process

positive regulation of organelle organization

Exact source: GO:0010638

Members (469):
ABCA3 ABI2 ABL1 ACD ACTL6A ACTN2 ACTR8 ADCK1 ADRB2 AKAP9 ALOX15 AMOT ANAPC11 ANAPC5 ANAPC7 ANKRD53 ANXA1 ANXA2 ANXA2P2 APOA1 ARF6 ARHGAP35 ARHGEF10 ARHGEF10L ARHGEF15
ARL2 ATG2A ATG5 ATM ATR ATRX AURKA AURKB BAD BAG4 BAIAP2 BAIAP2L1 BAIAP2L2 BAK1 BAX BBC3 BBS4 BCL2L11 BECN1 BID BIK BIN1 BMF BMP10 BNIP3
BOK BRK1 BTC BUB1 C11orf98 C15orf62 C2CD5 CALCOCO2 CAPRIN1 CARMIL1 CARMIL2 CASP1 CAV3 CCDC15 CCDC88A CCL11 CCL21 CCL24 CCL26 CCN2 CCP110 CCR7 CCT2 CCT3 CCT4
CCT5 CCT6A CCT7 CCT8 CD28 CD47 CDC16 CDC20 CDC23 CDC42 CDC42EP1 CDC42EP2 CDC42EP3 CDC42EP4 CDC42EP5 CDK1 CDK2 CDK5R1 CDK5RAP2 CEP120 CEP135 CEP295 CFL1 CFL2 CHEK2
CKAP5 CLASP1 CLIP1 CNOT1 CNOT2 CNOT6 CNOT6L CPAP CRACD CROCC CSF3 CTNNB1 CTTN CUL3 CX3CL1 CYFIP1 DCN DCTN1 DDHD1 DDX11 DHX36 DKC1 DLGAP5 DMRT1 DNM1L
DOC2A DOC2B DRD3 DRG1 DYNC1H1 EDN1 EDN3 EGF ELAPOR1 ENDOG ENTR1 EPGN EPHA1 ERCC1 EREG ESPL1 EVL F2RL1 FAM162A FBXO4 FCHSD1 FCHSD2 FEN1 FER FERMT2
FES FHOD1 FHOD3 FIS1 FLNA FUZ FYCO1 G3BP1 G3BP2 GABARAP GIT1 GNL3 GPER1 GPR65 GPSM2 GRN GSK3A GSK3B GSN GZMK HAP1 HCK HIP1R HNRNPA1 HNRNPA2B1
HNRNPD HRK HSP90AA1 HSPA1A HSPA1B HTT IFT20 IFT88 IGF1 IGF2 IL1A IL1B INO80 INO80C INO80D INS INSR IRGM ITGB1BP1 KAT5 KATNB1 KATNBL1 KCTD10 KCTD17 KDR
KLF4 LIG4 LIMA1 LIMCH1 LIMK1 LMOD1 LMOD2 LNPK LPAR1 LRP5 LRRK2 LRSAM1 MACROH2A1 MAD1L1 MAD2L1BP MAP1B MAP2K7 MAP3K4 MAPK1 MAPK15 MAPK3 MAPKAPK5 MAPRE1 MAPT MARCHF5
MARK4 MCOLN1 MCU MECP2 MEIOSIN MFF MICU1 MIEF1 MIEF2 MIR1-1 MISO1 MLLT11 MMP9 MNS1 MOAP1 MRE11 MSTO1 MTSS1 MUL1 MYC MYLK3 MYOC NABP2 NAF1 NAV3
NBN NCAPD2 NCAPG NCAPH NCK1 NCK2 NCKAP1 NCKAP1L NEK2 NEK7 NES NF2 NFRKB NPM2 NPR2 NRP1 NSMCE2 NUMA1 NUP62 NUSAP1 NVL OCLN OOEP OSBP P2RX7
PAK1 PAN2 PAN3 PARN PDCD6IP PDE4DIP PDGFB PDGFRB PDXP PFDN2 PFN1 PFN2 PFN3 PGAM5 PHIP PINK1 PIP4K2A PIP4K2B PIP4K2C PKIB PLA2G5 PLAUR PLCB1 PLD3 PLD4
PLD6 PLEK PLK1 PLK4 PLXNA3 PMAIP1 PML PNKP POC1B POT1 PPM1E PPM1F PPP1R10 PPP1R35 PPP3CB PRAP1 PRDM9 PRKCE PRKCQ PRKD1 PRKN PROX1 PRRT2 PSRC1 PTGES3
PTK2B PXN PYCARD RAB11FIP3 RAB3GAP1 RAB3GAP2 RABL3 RAC1 RAD21 RAD50 RAD51AP1 RALA RALB RALBP1 RAPGEF3 RB1 RBX1 REDIC1 RGCC RHOA RHOC RIMBP2 ROCK2 RPH3A RPH3AL
RPS3 RTEL1 RUVBL1 RUVBL2 S100A10 SASS6 SAXO1 SCIN SDC1 SDC4 SDCBP SEMA5A SEPTIN7 SEPTIN9 SERPINF2 SFRP1 SH3GLB1 SH3PXD2B SHCBP1L SIRT2 SIRT6 SIVA1 SKA1 SKA3 SLAIN1
SLAIN2 SLF1 SLF2 SLX1A SLX1B SLX4 SMAD3 SMC2 SMC4 SMC5 SMCR8 SNCA SNX18 SNX30 SNX4 SNX7 SNX9 SORBS3 SPAG5 SPAST SPIRE1 SSBP1 STIL STING1 STMN2
STRA8 STX18 STXBP1 SWAP70 SYNJ1 SYNPO SYNPO2 SYNPO2L SYT1 SYT11 SYT13 SYT2 SYT3 SYT4 SYT5 SYT7 SYT8 SYT9 TAC1 TACR1 TAL1 TAPT1 TCP1 TENM1 TERF1
TERF2 TERF2IP TESK1 TFPT TGFA TGFB3 TGFBR1 TINF2 TMEM216 TNF TNFSF10 TNKS TNKS2 TOGARAM1 TOM1 TP53 TPM1 TPR TRIM32 TRPV4 UBAP2L UBE2C USP33 UVRAG VASP
VIL1 VPS35 VPS4B WASF1 WASF2 WASF3 WASHC2C WDR45 WHAMM WIPI1 WNT4 WRAP53 WRAP73 YME1L1 YY1 ZMYND10 ZNF205 ZNRF1 ZNRF2
